Organism: Homo sapiens
Source: TFLink, small- and large-scale evidence

Targets (206):
C2CD2L, CXXC1, KIF15, BCL7A, SRFBP1, ZNF747, MKKS, MRPL52, RNF220, FBXO38, ANAPC7, RICTOR, FCHSD2, LRRC37B, HACD2, ZNF41, ATG4B, ZNF81, MORF4L1, ZNF614, KNL1, TUBA1A, LCNL1, PRKCSH, KLHL6,
PRR14, UFD1, ZNF524, TFAP4, CCDC167, CCDC174, ODAD3, XPO6, KNSTRN, SHLD1, SLC16A5, PNPLA6, GCC1, NAPEPLD, RPS11, BCL9, YJU2, FGF10, TOMM40L, PSMB6, POLR1A, THAP4, HNRNPUL1, TMCC2, TBC1D17,
SZRD1, DPAGT1, IMP4, VPS35L, ATP8A2, LOC441493, CHFR, TYW2, OXSR1, ZNF432, CCDC124, PREPL, PRPSAP1, TCP11L1, HCFC1, CAMKMT, TBL3, CDK5RAP2, PCIF1, PTBP1, RIMBP3, DAZAP1, PLA2G6, METTL3, ARAP3,
FOXA2, ZNF785, PTPA, TUBA1C, COBL, ZNF764, NCR3, HMOX1, DISP1, STAT6, RPAP3, DEDD, EXOSC2, STRIP1, ZNF350, BSCL2, CARD8, TOR1A, ARSA, SLX4IP, SH3BP5L, ZNF175, KLHDC9, CENPL, EXOSC3,
INHA, C1orf174, TACO1, SLC7A7, TGM2, CPEB4, KIRREL2, B9D2, FARSA, NPBWR1, KRTAP4-5, CCN1, ZNF300, DYNC2I2, FBXL19, RIMBP3B, ZMYM3, ACSM1, NSD2, KCNIP2, DAXX, ZNF484, PSMB5, ZNF649, SPACA3,
ZBED5, CRADD, TMED10, POGLUT1, AKT1S1, MAP3K13, ZNF615, UQCRH, CDC42EP4, SCYL3, FBXO31, ATP13A1, PFKFB4, KAT7, PSMC5, KCNQ2, CRAT, SPHK2, GHITM, CACNA1D, LEMD2, HSPBP1, CARD10, NR3C1, CDC45,
MAP1LC3B, RACK1, NOP53, ECH1, KCNH2, NKX6-3, YWHAE, RPL13A, GFI1B, NELFA, ZNF585A, ZNF613, FIZ1, FTSJ3, TPGS1, USP31, TSC22D4, EIF4G2, FEM1A, PTP4A2, LRRC41, RRM1, FAM117A, ARHGEF1, SNX16,
RAB7A, TMEM187, LTF, FUZ, KIAA1143, SFSWAP, SLMAP, OBSL1, SPTBN4, GNAS, MED25, CLK1, TM9SF4, CASC3, CABIN1, ATE1, CIMIP5, GAP43, ZNF577, ARHGEF5, ZFP37, BRSK1, CAMLG, IPO8, VMA22,
TMEM39A, DARS2, TXNDC15, NDRG3, GCDH, NRSN2

Transcription factor: MCM3 (minichromosome maintenance complex component 3)
